# hsa-miR-573

Organism: Homo sapiens
Source: Harmonizome dataset TargetScan Predicted Nonconserved microRNA Targets
Set type: microRNA
Association: target gene-microRNA associations predicted using nonconserved miRNA seed sequences
Measurement: association by computational motif search

microRNA 573. microRNAs (miRNAs) are short (20-24 nt) non-coding RNAs that are involved in post-transcriptional regulation of gene expression in multicellular organisms by affecting both the stability and translation of mRNAs. miRNAs are transcribed by RNA polymerase II as part of capped and polyadenylated primary transcripts (pri-miRNAs) that can be either protein-coding or non-coding. The primary transcript is cleaved by the Drosha ribonuclease III enzyme to produce an approximately 70-nt stem-loop precursor miRNA (pre-miRNA), which is further cleaved by the cytoplasmic Dicer ribonuclease to generate the mature miRNA and antisense miRNA star (miRNA*) products. The mature miRNA is incorporated into a RNA-induced silencing complex (RISC), which recognizes target mRNAs through imperfect base pairing with the miRNA and most commonly results in translational inhibition or destabilization of the target mRNA. The RefSeq represents the predicted microRNA stem-loop. [provided by RefSeq, Sep 2009] (NCBI Entrez Gene Database, 693158)

Genes (432):
GRM5 CCNL2 SLC6A15 PIP4P2 SEPHS1 THAP10 PAQR5 KLRF1 KHNYN SLC23A1 MMUT CYP7B1 GPR171 GUCY1A1 ZNF684 CYP3A43 GNB5 C17orf78 SMLR1 RINL FMO3 KDM5B RNF32 APC PCDHB12
KLRC2 KLRC1 CLEC2A CXCL9 AGR3 DKK3 PRUNE1 CLC PTPRC KLHDC9 OSER1 TMPRSS11BNL CEMIP THTPA DSEL SNTN NPFFR2 CCDC186 MBD4 DDX19A DDX19B WBP2NL SLC25A24 SNAP23 ATP4B
CSNK1G1 ADPRHL1 FAM120C CLEC2B TWF1 KRT32 PRKG1 CLTRN RHOU SMARCA5 BIRC6 POLR2D DIP2A CLK2 RNGTT TYW3 RBM12B ECHDC2 GPRC5A CKAP2L SH3YL1 NIPSNAP3A ASB17 ATG10 NTN4
LYRM4 RAB23 MYPN TAGAP NLRP11 EGFR CCDC39 DCP1A SHCBP1 DTWD1 PTCHD4 TRIM43 TMEM260 CSTF2 MCM9 MFF KCNMB2 MILR1 AGPAT5 TRAM1 ZNF155 CD22 VEZF1 SEPTIN6 PLA2G4E
XYLB AFAP1 ACO1 DIPK1B CCDC180 TOP3B TSPAN7 VPS13C C5orf24 PTHLH NAT9 ZNF830 TSPAN1 DYNAP ZNF626 SMAD7 FAAP20 RGS6 PTS TRMT9B VPS16 ZNF277 PRG4 HNRNPLL MARCHF2
GABRR1 KAT6B MRPL16 ASCC3 SLC22A13 NR4A2 ATP2B2 AOPEP MMP12 CCDC62 ORC4 SPTLC1 ZNF43 ZNF483 HAO1 SELE PLEKHN1 UFL1 TRIM43B CTAGE1 CDK1 RPL36A ASPH HOOK3 ZNF831
RADX ARFGEF3 MXRA5 NKTR ERMP1 ATP6V1C2 KCNJ2 EFEMP1 ARHGEF19 ASPN SH3RF1 KCNG3 PHF23 RAB32 ITGB8 SYS1 ADHFE1 TRIM27 OR13A1 VPS4B ZNF675 ZNF75D CHL1 PDE4DIP KRT38
CDK17 NFS1 IFNA2 GSPT1 YAF2 IL1RAP SHOC2 ZNF460 BIN3 RPS6KB1 TMEM217 BMPR1A CEP170 BKGD PHIP SUZ12 KRTAP5-8 TRIB2 CHTF8 FLJ44635 TMEM214 RASA1 TTLL5 ACAA1 HIVEP1
MRPL11 GON7 PPFIBP1 TBX3 FUS NAP1L3 CBLIF PLEKHS1 ANKRA2 STK32B ZNF607 IPO11 WDR48 LMO2 SOX7 ZBTB14 ARHGAP6 ATP8B4 VPS45 PRSS35 PLAGL1 HUS1 ASB4 CXCL8 NPVF
CLEC6A IQCH OR12D3 ESR2 TMPRSS2 GPR18 LRP2BP PWP2 ZNF264 FUT8 HNRNPA3 SIPA1L2 UQCR10 PGGT1B MRPL43 CMPK1 EPHA3 ZNHIT3 CDC23 ICA1L RUFY3 DTD2 RAB7A CCDC167 GDA
TNPO1 KCNMA1 FGG LHFPL5 GPM6B SIRPB1 NPHP3 CYP4X1 EIF5AL1 CLU BAG5 TMPRSS11E FBXO32 PDIA4 TTC39A CD93 DSN1 ERCC6L2 PER3 CDC50A XRCC5 SASH1 KMT5B WBP4 MPV17L
TIMM8A ENY2 DHRS12 HSD17B3 SLC25A34 BTBD3 FAM184B FMO2 IGF2BP1 DZIP1L NOS2 EPHA6 PRLHR TTYH3 ALKBH3 CYP4V2 DDX55 SEC61A2 ZNF71 ZNF74 ARMH3 NIBAN3 PTTG1IP GUCA2A NUDT4
STX17 STK17B CDC7 AKR1D1 ZNF331 AARS2 SEMA3A LSMEM1 TGFBR2 SCARB2 SNX21 HELZ ZNF681 RAB40C FYCO1 PTPRO PRKCI SLAMF7 WWC3 RDH11 RNASE7 SULT1C2 NET1 NF2 BLTP3A
SYBU MEP1A C5AR1 PCGF3 SS18L1 ERLIN1 ST6GALNAC3 WDR72 HEY2 LANCL1 ASB14 RIF1 AASS ZKSCAN8P1 ARHGAP28 FN1 PCYOX1 CHD6 ARFGEF1 CHMP5 TIAL1 DGKE SPIRE2 ASAH1 RNF213
CAV1 PRSS46P VCPKMT TIRAP BANK1 ASB5 CACNA2D4 PID1 LUC7L3 ADRA1A DNAJB3P GPNMB FAM3A CCDC142 PUS7 KLHDC8A RAG1 EPB41L3 MTRNR2L7 DEXI FYTTD1 SPARCL1 CHD2 ISCA2 PWWP2A
ACOX1 EBF3 GPRIN3 IMPACT CCDC85A NPAS3 ZNF398 TSHR SENP7 HLA-DPA1 FNDC3B LGALS8 OAS1 MAGEE2 MTMR2 RNLS VASH1 CFAP184 MAP3K13 GOLGA7 KCNQ4 TRAF3IP2 DNAJB6 MOSMO RSU1
SPAG9 HYCC2 TUSC1 MTHFS LPCAT2 SLC39A11 NASP SP110 CYS1 FERRY3 DBT SLC25A23 PBLD TBC1D14 RNF150 ST20-MTHFS PNPLA4 TTC12 ZSWIM7 MAP4 C18orf63 ENPP1 CYP19A1 CTSE CEP128
PCDH17 KREMEN1 SGPP1 TMEM232 NDST3 MARS2 AKIRIN2

Link: http://www.targetscan.org/cgi-bin/targetscan/vert_70/targetscan.cgi?mirg=hsa-miR-573
